Set: PMC2224586__F3
Species: Homo sapiens
Database: Harmonizome dataset PFOCR Pathway Figure Associations 2024
Description: HCMV regulates the expression of multiple components of the NFKB signaling pathway (see Table and Table S1 in the supplemental material for abbreviations) (Pathway Figure Optical Character Recognition, )
Study: PMC2224586
Link: https://pfocr.wikipathways.org/figures/PMC2224586__F3.html
Set type: pathway
Association: protein-pathway associations extracted from figures in published literature
Measurement: association by literature curation

Genes (11):
BMP2, BMP4, CD40, EGF, LCK, LTA, NGF, RELA, RELB, TIRAP, TNF
